# adhesions of uterus

Organism: Homo sapiens
Source: Rat Genome Database disease ontology annotations
Evidence codes: IEP expression pattern; ISO sequence orthology

A uterine disease that is characterized by the presence of scar tissue which attaches the uterus to another structure.

Genes annotated directly (2):
- KDR (kinase insert domain receptor): severity, IEP PMID:31596310 | treatment, ISO PMID:31596310
- VEGFA (vascular endothelial growth factor A): ISO PMID:31596310

Identifier: DOID:13812
Synonyms: band of uterus; intrauterine adhesions; intrauterine synechiae
Parent terms: is a uterine disease
